# morphogenesis of an epithelial fold (GO:0060571)

Organism: Mus musculus
Source: miEAA, GO Annotations indirect mature

microRNAs (7):
- mmu-miR-30c-5p
- mmu-miR-5101
- mmu-miR-503-5p
- mmu-miR-3088-3p
- mmu-miR-30a-5p
- mmu-miR-433-3p
- mmu-miR-129-5p
